Auditory neuropathy
Homo sapiens, Enrichr library Rare Diseases GeneRIF Gene Lists

Set type: genes associated with a disease
Resource: https://www.ncbi.nlm.nih.gov/gene/about-generif

Genes (28):
- AIFM1 (apoptosis inducing factor mitochondria associated 1)
- CHGA (chromogranin A)
- COL7A1 (collagen type VII alpha 1 chain)
- DIAPH3 (diaphanous related formin 3)
- FDXR (ferredoxin reductase)
- FOXN3 (forkhead box N3)
- GJB2 (gap junction protein beta 2)
- GJB3 (gap junction protein beta 3)
- GJB6 (gap junction protein beta 6)
- GRIA3 (glutamate ionotropic receptor AMPA type subunit 3)
- GSC (goosecoid homeobox)
- MAPT (microtubule associated protein tau)
- MYO7A (myosin VIIA)
- NEFL (neurofilament light chain)
- NR4A2 (nuclear receptor subfamily 4 group A member 2)
- OPA1 (OPA1 mitochondrial dynamin like GTPase)
- OTOF (otoferlin)
- PICALM (phosphatidylinositol binding clathrin assembly protein)
- PJVK (pejvakin)
- PNPT1 (polyribonucleotide nucleotidyltransferase 1)
- ROR1 (ROR family WNT receptor 1)
- S100B (S100 calcium binding protein B)
- SLC52A2 (solute carrier family 52 member 2)
- SLC6A4 (solute carrier family 6 member 4)
- SLITRK6 (SLIT and NTRK like family member 6)
- TBC1D24 (TBC1 domain family member 24)
- TMEM126A (transmembrane protein 126A)
- TWNK (twinkle mtDNA helicase)
